Organism: Homo sapiens
Source: miEAA, miRTarBase mature

microRNAs (5):
- hsa-miR-129-5p
- hsa-miR-507
- hsa-miR-450b-5p
- hsa-miR-3680-3p
- hsa-miR-557

microRNA set: FST
